BRCA2-MAGE-D1 complex
Homo sapiens, Gene Ontology annotations

A heterodimeric protein complex formed of BRCA2 and MAGE-D1; may mediate the synergistic activities of the two proteins in regulating cell growth.

Identifier: GO:0033593
Parent terms: is a intracellular protein-containing complex
Aspect: cellular component
Evidence codes: IDA direct assay

Genes annotated directly (1):
- BRCA2 (BRCA2 DNA repair associated): part of, IDA PMID:15930293
